AV node cell action potential
Homo sapiens, Gene Ontology annotations

An action potential that occurs in an atrioventricular node cardiac muscle cell.

Identifier: GO:0086016
Synonyms: atrioventricular node cardiac muscle cell action potential; AV node cardiac muscle cell action potential
Parent terms: is a cardiac muscle cell action potential; part of AV node cell to bundle of His cell signaling
Child terms with annotated genes: membrane depolarization during AV node cell action potential (5)
Aspect: biological process
Evidence codes: IEA electronic annotation; IMP mutant phenotype; ISS sequence or structural similarity

Genes annotated directly (4):
- CACNA1G (calcium voltage-gated channel subunit alpha1 G): involved in, ISS
- SCN10A (sodium voltage-gated channel alpha subunit 10): involved in, IMP PMID:24998131; IEA
- SCN4B (sodium voltage-gated channel beta subunit 4): involved in, IMP PMID:17592081
- SCN5A (sodium voltage-gated channel alpha subunit 5): involved in, IMP PMID:18616619; IEA

Further genes annotated to more specific terms (3):
- CACNA1C (calcium voltage-gated channel subunit alpha1 C)
- CACNB2 (calcium voltage-gated channel auxiliary subunit beta 2)
- TRPM4 (transient receptor potential cation channel subfamily M member 4)
